mitochondrial DNA depletion syndrome 18
Mus musculus, Alliance of Genome Resources disease annotations

A mitochondrial DNA depletion syndrome characterized by early onset progressive weakness, atrophy of the distal limb muscles, and multiple mitochondrial oxidative phosphorylation deficiencies that has material basis in homozygous mutation in the SLC25A21 gene on chromosome 14q11.3.

Identifier: DOID:0070449
Synonyms: MTDPS18; SLC25A21-RELATED CONDITION
Parent terms: is a autosomal recessive disease; is a mitochondrial DNA depletion syndrome
Evidence codes: IEA electronic annotation

Associated genes (1):
- Slc25a21 (solute carrier family 25 (mitochondrial oxodicarboxylate carrier), member 21): implicated via orthology, IEA based on SLC25A21 (Hsa)
